Transcription factor: SP140 (SP140 nuclear body protein)
Species: Homo sapiens
Database: ChEA3 tissue library, ovary
Content: genes co-expressed with the factor in samples of this tissue

Co-expressed genes (300):
MROH9 RP11-45D17.1 SMG1P4 ADGRG4 OR14C36 SPATA31D5P POTEB2 RP4-614C10.4 NF1P1 MUC7 GSTA12P MGAM2 OR2T5 OR10K1 NBPF25P KRABD5P1 AMBN MORC1 OR2T3 LRRC37A4P CR848007.2 FRMD7 OR52N1 OR4F3 SPATA31D4
TAS2R16 RP11-294C11.1 RGPD3 TPTE2 OR4F7P PTPN20 GSTA6P ANKRD20A1 RP11-403I13.4 MROH2B OR6K4P AC104389.32 MCF2 RP4-614C10.3 RGPD8 NBPF6 IGKV2-26 PARGP1 POTEB3 SLC9B1P4 ADAM7 RGPD4 SLC9C2 SPMIP7 GOLGA6L6
NPSR1 PLSCR5 DEFB108D AC093642.5 ASAH2 TMIGD1 SPATA31D3 OR5K4 RP11-667F9.1 OR4F17 RP11-294C11.8 MUC17 OR10J4 PDE6C SULT1C3 OR10K2 OR6C4 OR10W1 GRXCR1 ATP13A5 RP11-626K17.5 RP11-755J8.1 REG1B OR4K5 OR52B4
CUBNP1 OR2T2 OR6K3 DEFB108A ANKRD20A8P RP11-294C11.9 AC068279.3 RP11-144A16.3 POTEH CC2D2B RP11-481N16.1 NBPF9 OR52A4P OR2M1P CT55 LRTM3 RP11-358N4.6 OVCH1 OR51D1 OR12D1 PPP1R3A DEFB105B RGPD1 CH17-13I23.1 OR6C2
TNNI3K SLC9B1P3 FRMPD2B OR52D1 ANKFN1 RP11-72M10.2 UBTFL2 ZNG1F RP11-294C11.11 ASIC5 OR2M3 SLC9C1 DNAH8 OR4A47 POTEG MTCO3P23 LPA OR52B2 OR4Q3 DEFB109A DEFB109B TSBP1 PPIAL4E IL22 UBTFL3
TRAV14DV4 DEFB106B OR10A5 UGT2B28 DPPA3P2 GYPB ZP2 FAM90A24 ELAVL4 BP-2189O9.2 KRTAP20-3 OR2T4 NF1P2 MGAT4D SLC9B1P2 ZNF658 RP13-157F18.2 RP11-96F8.1 FAM106A SI OR1L4 ZNF72BP ANKRD20A17P OR10J1 OR8A1
KIR3DL1 OR4H12P SLFN14 SSU72L3 MYO1H UBTFL5 IGKV1OR1-1 ADH5P4 CTBP2P1 CDH12P2 OR10J3 BX072566.1 UGT2B25P RP11-1396O13.14 CASP12 BMS1P2 OVOS2P SLCO6A1 MBD3L5 CH17-264B6.4 PSMA8 UGT2B11 PTPN20CP OR4C5 RP11-163O19.10
ANKRD20A4P CASP1P2 IGKV2D-26 PLCZ1 AMY2A RGPD5 OR4K11P OR4F21 OR9K2 GUCY2F RP11-1378G18.1 OR13C2 OR8D1 UGT2B24P NPIPB9 SDR16C6P CT47A12 OR4K13 SEMG1 NXPH1 RFX6 OR4P4 OR4X1 DDX4 OR52J3
OR4F4 RP11-51L5.3 CYLC1 LRRC72 TG REXO1L2P FBXO47 OR52I2 TARDBPP2 DEFB128 OR51G1 GPRC6A TMCO5A DAZL OR4A4P OR6C3 OR10A3 CBLIF CSN2 ZC2HC1B ANKRD31 RIT2 CPO IFNA4 FAM106C
KRTAP21-2 PRAMEF25 SLC25A31 KHDRBS2 OR8B12 GLT6D1 AC006548.19 ZPBP TCP11X3P ERVV-1 CA10 ANKRD20A3P SAXO1 HFM1 TRIM51G SPANXN4 PRAMEF27 GABRR3 TMPRSS11F OR2T6 OR10A4 OR4K1 PRAMEF11 TRIM53BP CNTNAP3
RP11-294C11.7 LACRT OR4C7P ENTHD1 POTEB WDR64 WFDC9 USP17L11 PPIAL4F OR5BB1P NXPE4 RP3-401D24.1 AC079395.1 OR6C75 HNRNPA3P4 OR5B21 FABP9 OR8K1 SPATA31A1 SMG1P5 OR2H1 LUZP4 OR1N2 GNAT3 BPIFC
GOLGA8DP OR5K3 RP11-368M16.3 ANKRD30BP1 DEFB107B CASP5 CNTNAP5 SLC26A5 SMR3A AMYP1 FABP12 TCP11X2 OR2AK2 BMX SPDYE15 TRIM48 PPIP5K1 TNP1 CHEK2P3 TRIM53CP BMS1P10 TRIM77BP PRAMEF6 ABBA01000934.1 C2orf78
